Organism: Homo sapiens
Source: DisGeNET, all sources
Class: Neoplastic Process

Score below 0.1, mostly text-mined (11):
CD19, CD22, ARR3, CASR, CXADR, KMT2A, PRKAR1A, SPG7, NR1I3, TRIM13, CXADRP1

Disease: Refractory Adult Acute Lymphoblastic Leukemia
UMLS: C4288302
